HDDC3 (Homo sapiens): relations recorded in MSigDB transcription factor motif sets

HDDC3 has its expression controlled by ETS2; TCF3; ZEB1; ZIC2.